Gene group: Myosin heavy chains
Species: Homo sapiens
Database: HGNC gene groups
Description: Myosins comprise a family of ATP-dependent motor proteins and are best known for their role in muscle contraction and their involvement in a wide range of other eukaryotic motility processes. They are responsible for actin -based motility. The term was originally used to describe a group of similar ATPases found in striated and smooth muscle cells. Following the discovery by Pollard and Korn of enzymes with myosin-like function in Acanthamoeba castellanii, a large number of divergent myosin genes have been discovered throughout eukaryotes. Thus, although myosin was originally thought to be restricted to muscle cells (hence, 'myo'), there is no single 'myosin' but rather a huge superfamily of genes whose protein products share the basic properties of actin binding, ATP hydrolysis (ATPase enzyme activity), and force transduction. Virtually all eukaryotic cells contain myosin isoforms. Some isoforms have specialized functions in certain cell types (such as muscle), while other isoforms are ubiquitous. The structure and function of myosin is strongly conserved across species, to the extent that rabbit muscle myosin II will bind to actin from an amoeba. References: PMID:12382324.
Identifier: HGNC group 656
Parent terms: subgroup of Myosin chains
Child terms with annotated genes: Myosin heavy chains, class I (MYO1) (8); Myosin heavy chains, class II (MYH) (15); Myosin heavy chains, class III (MYO3) (2); Myosin heavy chains, class V (MYO5) (3); Myosin heavy chains, class VI (MYO6) (1); Myosin heavy chains, class VII (MYO7) (2); Myosin heavy chains, class IX (MYO9) (2); Myosin heavy chains, class X (MYO10) (1); Myosin heavy chains, class XV (MYO15) (2); Myosin heavy chains, class XVI (MYO16) (1); Myosin heavy chains, class XVIII (MYO18) (2); Myosin heavy chains, class XIX (MYO19) (1)

Myosin heavy chains, class I (MYO1) (8):
- MYO1H (myosin IH)
- MYO1E (myosin IE)
- MYO1A (myosin IA)
- MYO1D (myosin ID)
- MYO1G (myosin IG)
- MYO1C (myosin IC)
- MYO1F (myosin IF)
- MYO1B (myosin IB)

Myosin heavy chains, class II (MYH) (15):
MYH4, MYH11, MYH9, MYH16, MYH2, MYH14, MYH13, MYH7, MYH3, MYH8, MYH15, MYH1, MYH7B, MYH10, MYH6

Myosin heavy chains, class III (MYO3) (2):
MYO3A, MYO3B

Myosin heavy chains, class V (MYO5) (3):
MYO5C, MYO5B, MYO5A

Myosin heavy chains, class VI (MYO6) (1):
MYO6

Myosin heavy chains, class VII (MYO7) (2):
- MYO7A (myosin VIIA)
- MYO7B (myosin VIIB)

Myosin heavy chains, class IX (MYO9) (2):
MYO9A, MYO9B

Myosin heavy chains, class X (MYO10) (1):
- MYO10 (myosin X)

Myosin heavy chains, class XV (MYO15) (2):
- MYO15B (myosin XVB)
- MYO15A (myosin XVA)

Myosin heavy chains, class XVI (MYO16) (1):
- MYO16 (myosin XVI)

Myosin heavy chains, class XVIII (MYO18) (2):
- MYO18A (myosin XVIIIA)
- MYO18B (myosin XVIIIB)

Myosin heavy chains, class XIX (MYO19) (1):
- MYO19 (myosin XIX)
